MYC (Homo sapiens): relations recorded in curated interaction databases (part 5 of 6)

MYC interacts with RAB44 (BIND) [PMID 15780936]; RAB5A (BioGRID) [PMID 36424410]; RAB5B (BioGRID) [PMID 36424410]; RAB5C (BioGRID) [PMID 36424410]; RAB5IF (BIND) [PMID 12808131]; RAB6B (BioGRID) [PMID 36424410]; RAB7A (BioGRID) [PMID 29467282, 36424410]; RAB8A (BIND) [PMID 12808131]; RABGEF1 (BIND) [PMID 12808131]; RAC2 (BIND) [PMID 12808131]; RAC3 (BioGRID) [PMID 35013218]; RACGAP1 (BioGRID) [PMID 29467282, 30415952, 36424410]; RACK1 (BioGRID) [PMID 29467282, 35013218, 36424410]; RAD21 (BioGRID) [PMID 36424410]; RAD23B (BioGRID) [PMID 36424410]; RAD50 (BIND/IntAct/BioGRID) [PMID 12808131, 15944709, 21150319, 29467282, 36424410]; RAD51AP1 (BIND) [PMID 12808131]; RAD54L (BIND) [PMID 12808131]; RAD9A (BIND) [PMID 12808131]; RAF1 (IntAct/BioGRID/HPRD) [PMID 9315742, 17314511, 28205554]; RAG1 (IntAct) [PMID 21150319]; RAI14 (BioGRID) [PMID 29467282, 35013218]; RALA (BioGRID) [PMID 35013218]; RALGAPA1 (IntAct/BioGRID) [PMID 21150319, 36424410]; RALGPS2 (BioGRID) [PMID 35013218].
MYC interacts with RALY (BioGRID) [PMID 29467282, 35013218]; RAMAC (BioGRID) [PMID 35013218, 36424410]; RAN (IntAct/BioGRID) [PMID 10523667, 21179020, 29467282, 35013218, 36424410]; RANBP1 (BioGRID) [PMID 29467282, 35013218]; RANBP2 (IntAct/BioGRID) [PMID 17314511, 29467282, 36424410]; RANBP3 (BIND/IntAct) [PMID 12808131, 37219487]; RANBP9 (BioGRID) [PMID 29467282]; RANGAP1 (BioGRID) [PMID 29467282]; RAP2B (BIND) [PMID 12808131]; RAPGEF6 (BIND) [PMID 12808131]; RARA (BIND/BioGRID) [PMID 12805378, 29467282, 32140074, 35013218, 36424410]; RARS1 (IntAct/BioGRID) [PMID 21150319, 29467282, 36424410]; RASA2 (BioGRID) [PMID 29467282]; RASA3 (BioGRID) [PMID 29467282]; RASAL1 (BIND) [PMID 12857727]; RASAL2 (BioGRID) [PMID 29467282]; RASGRP2 (BIND) [PMID 15856024]; RASSF1 (BioGRID) [PMID 28205554]; RAVER1 (BioGRID) [PMID 30415952]; RB1 (BIND/BioGRID/HPRD) [PMID 7838535, 12629508, 28205554, 29467282, 30415952]; RBBP4 (BioGRID) [PMID 29467282, 30415952]; RBBP5 (IntAct/BioGRID) [PMID 35140242]; RBBP6 (BioGRID) [PMID 35013218]; RBBP7 (BioGRID) [PMID 36424410]; RBBP8 (BIND) [PMID 12808131].
MYC interacts with RBFA (IntAct) [PMID 21150319]; RBFOX2 (IntAct/BioGRID) [PMID 21150319, 35013218]; RBL1 (BIND/BioGRID/HPRD) [PMID 8076603, 12629508, 12808131, 15856024]; RBL2 (BIND) [PMID 12629508, 15525513]; RBM10 (IntAct/BioGRID) [PMID 21150319, 36424410]; RBM12B (BioGRID) [PMID 36424410]; RBM14 (BioGRID) [PMID 29467282, 35013218, 36424410]; RBM15 (IntAct/BioGRID) [PMID 26496610, 29467282, 35013218, 36424410]; RBM15B (BIND/BioGRID) [PMID 12808131, 35013218]; RBM17 (BioGRID) [PMID 35013218]; RBM19 (BioGRID) [PMID 29467282, 35013218, 36424410]; RBM22 (BioGRID) [PMID 29467282, 36424410]; RBM24 (BioGRID) [PMID 35013218]; RBM25 (BioGRID) [PMID 35013218, 36424410]; RBM26 (BioGRID) [PMID 36424410]; RBM27 (BioGRID) [PMID 30415952, 36424410]; RBM28 (BioGRID) [PMID 29467282, 35013218, 36424410]; RBM3 (BioGRID) [PMID 35013218, 36424410]; RBM34 (BioGRID) [PMID 29467282, 35013218]; RBM39 (BIND/IntAct/BioGRID) [PMID 12808131, 21150319, 29467282, 30415952, 35013218, 36424410]; RBM4 (BIND/BioGRID) [PMID 12808131, 36424410]; RBM42 (BioGRID) [PMID 35013218]; RBM4B (BioGRID) [PMID 35013218]; RBM5 (BioGRID) [PMID 36424410]; RBM6 (BioGRID) [PMID 36424410].
MYC interacts with RBM7 (BIND/BioGRID) [PMID 12808131, 29467282, 35013218]; RBM8A (BioGRID) [PMID 29467282, 35013218]; RBMS1 (BioGRID) [PMID 35013218]; RBMS2 (IntAct/BioGRID) [PMID 21150319, 35013218]; RBMS3 (BioGRID) [PMID 35013218]; RBMX (BioGRID) [PMID 29467282, 35013218, 36424410]; RBMXL1 (BioGRID) [PMID 35013218]; RBPJ (IntAct/BioGRID) [PMID 21150319]; RBPMS2 (BioGRID) [PMID 35013218]; RCC1 (BioGRID) [PMID 29467282, 36424410]; RCC2 (BioGRID) [PMID 35013218]; RCHY1 (BioGRID) [PMID 35013218]; RCL1 (BIND/BioGRID) [PMID 12808131, 29467282, 36424410]; RCN1 (IntAct/BioGRID) [PMID 21150319, 35013218, 36424410]; RCOR1 (BioGRID) [PMID 30415952]; RCOR3 (IntAct/BioGRID) [PMID 21150319]; RDH11 (BioGRID) [PMID 29467282]; RECQL (BIND/BioGRID) [PMID 12808131, 29467282, 36424410]; RECQL4 (BioGRID) [PMID 29467282]; RECQL5 (BIND/BioGRID) [PMID 12808131, 29467282]; RELA (BIND/BioGRID/HPRD) [PMID 12027803, 15616592, 15856024, 28205554]; REST (BIND) [PMID 15035981]; REXO4 (BioGRID) [PMID 29467282, 35013218, 36424410]; RFC1 (IntAct/BioGRID) [PMID 17353931, 29467282, 36424410]; RFC2 (IntAct/BioGRID) [PMID 17314511, 29467282, 30415952].
MYC interacts with RFC3 (IntAct/BioGRID) [PMID 17314511, 29467282]; RFC4 (IntAct/BioGRID) [PMID 17353931, 21150319, 29467282, 30415952, 35013218, 36424410]; RFC5 (IntAct/BioGRID) [PMID 17314511, 29467282]; RFTN1 (BioGRID) [PMID 36424410]; RFX5 (BIND) [PMID 12808131]; RFX7 (IntAct) [PMID 21150319]; RFXAP (BIND) [PMID 15944709]; RGL2 (BIND) [PMID 12808131]; RGS16 (BIND) [PMID 12808131]; RHEB (BIND/BioGRID) [PMID 12808131, 35013218]; RHOBTB3 (BIND) [PMID 15944709]; RHOG (BioGRID) [PMID 29467282, 36424410]; RHOT2 (BioGRID) [PMID 29467282, 36424410]; RIC8A (BioGRID) [PMID 29467282, 35013218]; RICTOR (BioGRID) [PMID 29467282]; RIDA (BIND) [PMID 12808131]; RIF1 (IntAct/BioGRID) [PMID 21150319, 29467282, 36424410]; RIGI (BIND/BioGRID) [PMID 12808131, 32513696]; RIMS2 (IntAct/BioGRID) [PMID 21150319]; RIN1 (BioGRID) [PMID 29467282]; RIN3 (IntAct/BioGRID) [PMID 21150319]; RING1 (BioGRID) [PMID 29467282, 30415952, 36708875]; RIOK1 (BIND) [PMID 15856024]; RIOK2 (BioGRID) [PMID 29467282]; RIOK3 (BIND/BioGRID) [PMID 15856024, 29467282].
MYC interacts with RIOX1 (BioGRID) [PMID 17308053, 36424410]; RIOX2 (BioGRID/HPRD) [PMID 12091391, 32140074, 36424410]; RIPK2 (BIND) [PMID 12808131]; RIPPLY3 (BIND) [PMID 12808131]; RIT2 (BIND) [PMID 15856024]; RLF (BioGRID) [PMID 29467282]; RLIM (BioGRID) [PMID 29137325]; RLN1 (BIND) [PMID 12808131]; RNASET2 (BIND) [PMID 12808131]; RNF115 (BioGRID) [PMID 22844532]; RNF13 (BioGRID) [PMID 35013218]; RNF130 (IntAct/BioGRID) [PMID 21150319]; RNF141 (BIND) [PMID 12808131]; RNF169 (BioGRID) [PMID 30415952, 36424410]; RNF2 (BioGRID) [PMID 30415952, 35013218, 36424410]; RNF20 (BioGRID) [PMID 29467282, 36424410]; RNF31 (BioGRID) [PMID 29467282]; RNF4 (BIND/BioGRID) [PMID 12808131, 27653698, 29180619]; RNF40 (BioGRID) [PMID 30415952]; RNF7 (BIND) [PMID 12808131]; RNF8 (BioGRID) [PMID 30415952, 35428760]; RNFT1 (BIND) [PMID 12808131]; RNGTT (BIND/IntAct/BioGRID) [PMID 15856024, 17314511]; RNH1 (IntAct/BioGRID) [PMID 17314511, 29467282]; RNMT (BioGRID) [PMID 35013218, 36424410].
MYC interacts with RNPS1 (BIND/BioGRID) [PMID 12808131, 29467282, 30415952, 35013218]; RO60 (BioGRID) [PMID 35013218]; ROBO2 (IntAct/BioGRID) [PMID 21150319]; RP2 (BioGRID) [PMID 35013218]; RP9 (BioGRID) [PMID 35013218]; RPA1 (BioGRID) [PMID 29467282, 30415952, 36424410]; RPA3 (BioGRID) [PMID 36424410]; RPAP3 (BioGRID) [PMID 29467282]; RPF1 (BioGRID) [PMID 36424410]; RPF2 (BioGRID) [PMID 29467282, 35013218, 36424410]; RPL10 (BIND/BioGRID) [PMID 12808131, 35013218, 36424410]; RPL10A (BioGRID) [PMID 29467282, 35013218, 36424410]; RPL11 (IntAct/BioGRID) [PMID 17599065, 29467282, 35013218, 36424410]; RPL12 (BioGRID) [PMID 29467282, 35013218, 36424410]; RPL13 (BIND/IntAct/BioGRID) [PMID 12808131, 21150319, 29467282, 35013218, 36424410]; RPL13A (BioGRID) [PMID 29467282, 35013218, 36424410]; RPL14 (BioGRID) [PMID 29467282, 35013218, 36424410]; RPL15 (BIND/BioGRID) [PMID 12808131, 29467282, 35013218, 36424410]; RPL17 (BIND/BioGRID) [PMID 12808131, 29467282, 35013218, 36424410]; RPL18 (BIND/BioGRID) [PMID 12808131, 29467282, 35013218, 36424410]; RPL18A (BioGRID) [PMID 29467282, 35013218, 36424410]; RPL19 (BIND/BioGRID) [PMID 12808131, 29467282, 35013218, 36424410]; RPL21 (BioGRID) [PMID 29467282, 35013218, 36424410]; RPL22 (BioGRID) [PMID 29467282, 35013218, 36424410]; RPL22L1 (BioGRID) [PMID 29467282, 35013218].
MYC interacts with RPL23 (BioGRID) [PMID 29467282, 35013218, 36424410]; RPL23A (BioGRID) [PMID 29467282, 35013218, 36424410]; RPL24 (BioGRID) [PMID 29467282, 35013218, 36424410]; RPL26 (BioGRID) [PMID 35013218, 36424410]; RPL26L1 (IntAct/BioGRID) [PMID 21150319, 35013218, 36424410]; RPL27 (BIND/BioGRID) [PMID 12808131, 29467282, 35013218, 36424410]; RPL27A (BIND/BioGRID) [PMID 12808131, 29467282, 35013218, 36424410]; RPL28 (BioGRID) [PMID 29467282, 35013218, 36424410]; RPL29 (BioGRID) [PMID 29467282, 35013218, 36424410]; RPL3 (BioGRID) [PMID 29467282, 35013218, 36424410]; RPL30 (BioGRID) [PMID 29467282, 35013218, 36424410]; RPL31 (BIND/BioGRID) [PMID 12808131, 29467282, 35013218, 36424410]; RPL32 (BIND/BioGRID) [PMID 12808131, 35013218, 36424410]; RPL34 (BioGRID) [PMID 29467282, 35013218, 36424410]; RPL35 (BioGRID) [PMID 29467282, 35013218, 36424410]; RPL35A (BioGRID) [PMID 29467282, 35013218, 36424410]; RPL36 (BioGRID) [PMID 29467282, 35013218, 36424410]; RPL36A (BioGRID) [PMID 35013218, 36424410]; RPL36AL (BioGRID) [PMID 35013218]; RPL37 (BIND/BioGRID) [PMID 12808131, 35013218]; RPL37A (BioGRID) [PMID 35013218]; RPL38 (BioGRID) [PMID 29467282, 35013218, 36424410]; RPL39 (BIND/BioGRID) [PMID 15856024, 35013218]; RPL4 (BioGRID) [PMID 29467282, 35013218, 36424410]; RPL5 (BIND/BioGRID) [PMID 12808131, 29467282, 35013218, 36424410].
MYC interacts with RPL6 (BIND/BioGRID) [PMID 12808131, 29467282, 35013218, 36424410]; RPL7 (BioGRID) [PMID 29467282, 35013218, 36424410]; RPL7A (BioGRID) [PMID 29467282, 35013218, 36424410]; RPL7L1 (BioGRID) [PMID 29467282, 30415952, 35013218, 36424410]; RPL8 (BIND/BioGRID) [PMID 12808131, 29467282, 35013218, 36424410]; RPL9 (BIND/BioGRID) [PMID 12808131, 29467282, 35013218, 36424410]; RPL9P7 (BIND/BioGRID) [PMID 12808131, 29467282, 35013218, 36424410]; RPL9P8 (BIND/BioGRID) [PMID 12808131, 29467282, 35013218, 36424410]; RPLP0 (BioGRID) [PMID 35013218, 36424410]; RPLP1 (BIND/BioGRID) [PMID 12808131, 35013218, 36424410]; RPLP2 (BioGRID) [PMID 29467282, 35013218, 36424410]; RPN1 (IntAct/BioGRID) [PMID 17314511, 29467282, 35013218, 35140242, 36424410]; RPN2 (IntAct/BioGRID) [PMID 17314511, 36424410]; RPP25 (BioGRID) [PMID 35013218]; RPP25L (BioGRID) [PMID 35013218]; RPP30 (IntAct/BioGRID) [PMID 17314511, 21150319, 29467282, 35013218, 36424410]; RPP38 (BioGRID) [PMID 29467282, 35013218]; RPRD1A (BioGRID) [PMID 35013218]; RPRD1B (BioGRID) [PMID 36424410]; RPRD2 (IntAct/BioGRID) [PMID 21150319, 30415952]; RPRM (BIND) [PMID 15780936]; RPS10 (BioGRID) [PMID 29467282, 35013218, 36424410]; RPS11 (BioGRID) [PMID 29467282, 35013218, 36424410]; RPS12 (BioGRID) [PMID 35013218, 36424410]; RPS13 (BIND/BioGRID) [PMID 12808131, 29467282, 35013218, 36424410].
MYC interacts with RPS14 (BioGRID) [PMID 29467282, 35013218, 36424410]; RPS15 (BioGRID) [PMID 29467282, 30415952, 35013218, 36424410]; RPS15A (BioGRID) [PMID 29467282, 35013218, 36424410]; RPS16 (BIND/IntAct/BioGRID) [PMID 12808131, 21150319, 29467282, 35013218, 36424410]; RPS17 (BIND/IntAct/BioGRID) [PMID 12808131, 29467282, 30415952, 35013218, 35140242, 36424410]; RPS18 (BioGRID) [PMID 29467282, 35013218, 36424410]; RPS19 (BIND/BioGRID) [PMID 12808131, 29467282, 30415952, 35013218, 36424410]; RPS19BP1 (BioGRID) [PMID 35013218]; RPS2 (BIND/IntAct/BioGRID) [PMID 12808131, 21150319, 29467282, 35013218, 36424410]; RPS20 (BIND/BioGRID) [PMID 12808131, 29467282, 35013218]; RPS21 (BIND/IntAct/BioGRID) [PMID 12808131, 21150319, 35013218, 36424410]; RPS23 (BioGRID) [PMID 29467282, 35013218, 36424410]; RPS24 (BioGRID) [PMID 29467282, 35013218, 36424410]; RPS25 (BIND/BioGRID) [PMID 12808131, 29467282, 35013218, 36424410]; RPS26 (BIND/BioGRID) [PMID 12808131, 35013218, 36424410]; RPS27 (BioGRID) [PMID 35013218, 36424410]; RPS27A (BIND/DIP/BioGRID/HPRD) [PMID 12808131, 16247449, 18413597, 35013218, 36424410]; RPS27L (BIND/IntAct/BioGRID) [PMID 12808131, 21150319, 29467282, 35013218]; RPS28 (BioGRID) [PMID 35013218, 36424410]; RPS29 (BIND/BioGRID) [PMID 12808131, 35013218, 36424410]; RPS3 (BioGRID) [PMID 29467282, 35013218, 36424410]; RPS3A (BioGRID) [PMID 29467282, 35013218, 36424410]; RPS4X (BioGRID) [PMID 29467282, 35013218, 36424410]; RPS4Y1 (BioGRID) [PMID 35013218]; RPS5 (BIND/BioGRID) [PMID 12808131, 29467282, 35013218, 36424410].
MYC interacts with RPS6 (BIND/BioGRID) [PMID 12808131, 29467282, 35013218, 36424410]; RPS6KA2 (BIND) [PMID 12808131]; RPS6KA5 (BIND) [PMID 12808131]; RPS6KB1 (BIND) [PMID 12808131]; RPS7 (BioGRID) [PMID 29467282, 35013218, 36424410]; RPS8 (BioGRID) [PMID 29467282, 30415952, 35013218, 36424410]; RPS9 (BioGRID) [PMID 29467282, 35013218, 36424410]; RPSA (BioGRID) [PMID 29467282, 36424410]; RPTOR (BioGRID) [PMID 29467282]; RPUSD3 (BioGRID) [PMID 35013218]; RPUSD4 (BioGRID) [PMID 35013218]; RRAGA (BIND) [PMID 12808131]; RRAS (BIND) [PMID 12808131]; RRAS2 (BioGRID) [PMID 29467282]; RRBP1 (BioGRID) [PMID 29467282, 35013218]; RRM1 (BIND/IntAct/BioGRID) [PMID 15856024, 21150319, 29467282]; RRM2 (BioGRID) [PMID 29467282]; RRM2B (BIND) [PMID 15856024]; RRP1 (BioGRID) [PMID 35013218, 36424410]; RRP12 (IntAct/BioGRID) [PMID 29467282, 30415952, 35013218, 35140242, 36424410]; RRP15 (BioGRID) [PMID 29467282, 35013218, 36424410]; RRP1B (IntAct/BioGRID) [PMID 21150319, 30415952, 35013218, 36424410]; RRP36 (BioGRID) [PMID 30415952]; RRP7A (BioGRID) [PMID 36424410]; RRP7BP (BioGRID) [PMID 35013218].
MYC interacts with RRP8 (BioGRID) [PMID 36424410]; RRP9 (BIND/BioGRID) [PMID 12808131, 35013218, 36424410]; RRS1 (BioGRID) [PMID 29467282, 35013218, 36424410]; RSBN1L (BioGRID) [PMID 36424410]; RSF1 (BioGRID) [PMID 29467282]; RSL1D1 (BioGRID) [PMID 29467282, 30415952, 35013218, 36424410]; RSL24D1 (BIND/BioGRID) [PMID 12808131, 35013218]; RTCA (BioGRID) [PMID 29467282, 35013218]; RTCB (BioGRID) [PMID 29467282, 35013218, 36424410]; RTF1 (BioGRID) [PMID 36424410]; RTF2 (BioGRID) [PMID 29467282]; RTRAF (BioGRID) [PMID 35013218, 36424410]; RUNX1 (IntAct/BioGRID) [PMID 21150319, 29467282]; RUNX2 (IntAct) [PMID 21150319]; RUVBL1 (IntAct/BioGRID) [PMID 11509179, 11839798, 12077335, 17314511, 29467282, 35013218 and 1 more]; RUVBL2 (IntAct/DIP/BioGRID) [PMID 11839798, 12660246, 17314511, 20509972, 29467282, 32140074 and 3 more]; RXRB (BIND) [PMID 12808131]; RXRG (BIND) [PMID 12808131]; RXYLT1 (BIND) [PMID 12808131]; RYK (BioGRID) [PMID 36424410]; S100A10 (BioGRID) [PMID 35013218]; S100A11 (BioGRID) [PMID 35013218, 36424410]; S100A2 (BioGRID) [PMID 33961781]; S100A6 (BioGRID) [PMID 35013218]; S100A7 (BioGRID) [PMID 29467282, 35013218, 36424410].
MYC interacts with S100A8 (BioGRID) [PMID 29467282]; S100A9 (BioGRID) [PMID 29467282, 35013218, 36424410]; SACS (IntAct) [PMID 21150319]; SAE1 (BIND/BioGRID) [PMID 12808131, 29467282]; SAFB (BioGRID) [PMID 29467282, 35013218, 36424410]; SAFB2 (BioGRID) [PMID 29467282, 35013218, 36424410]; SALL2 (BioGRID) [PMID 30415952]; SAMD9L (IntAct) [PMID 21150319]; SAMM50 (BioGRID) [PMID 29467282]; SAP130 (BioGRID) [PMID 12660246, 30415952]; SAP18 (BIND/BioGRID) [PMID 12808131, 30415952, 35013218]; SAP30 (BIND) [PMID 12808131]; SAP30BP (BIND/BioGRID) [PMID 12808131, 35013218, 36424410]; SARNP (BioGRID) [PMID 35013218]; SARS1 (BIND/IntAct/BioGRID) [PMID 12808131, 17314511]; SART1 (BioGRID) [PMID 29467282, 30415952, 35013218, 36424410]; SART3 (BioGRID) [PMID 29467282, 35013218]; SAV1 (BIND) [PMID 12808131]; SBDS (BioGRID) [PMID 29467282]; SBF1 (BioGRID) [PMID 29467282]; SBNO1 (BioGRID) [PMID 30415952]; SBNO2 (IntAct) [PMID 21150319]; SBSN (BioGRID) [PMID 36424410]; SCAF1 (BioGRID) [PMID 35013218, 36424410]; SCAF11 (BioGRID) [PMID 36424410].
MYC interacts with SCAF4 (BioGRID) [PMID 30415952]; SCAMP3 (BIND) [PMID 12808131]; SCAND1 (BIND) [PMID 12808131]; SCARA5 (BIND) [PMID 15856024]; SCD (BIND/IntAct) [PMID 12808131, 20195357]; SCFD1 (BioGRID) [PMID 29467282]; SCLY (BIND) [PMID 12808131]; SCML2 (BIND) [PMID 12808131]; SCO1 (BIND) [PMID 12808131]; SCO2 (IntAct/BioGRID) [PMID 21150319]; SCOC (BioGRID) [PMID 35013218]; SCRIB (BioGRID) [PMID 29467282]; SDAD1 (BioGRID) [PMID 36424410]; SDC1 (BioGRID) [PMID 29467282]; SDC4 (BioGRID) [PMID 29467282]; SDE2 (BioGRID) [PMID 35013218]; SDF2 (BIND/BioGRID) [PMID 12808131, 35013218]; SDF2L1 (BIND/IntAct/BioGRID) [PMID 12808131, 21150319, 35013218]; SDF4 (IntAct/BioGRID) [PMID 21150319, 26496610]; SDHA (IntAct/BioGRID) [PMID 21150319, 35013218]; SDHB (BioGRID) [PMID 35013218]; SDHD (BIND) [PMID 12808131]; SDK1 (IntAct/BioGRID) [PMID 21150319]; SEC11C (IntAct) [PMID 21150319]; SEC16A (BioGRID) [PMID 29467282].
MYC interacts with SEC22B (BioGRID) [PMID 29467282]; SEC23A (BioGRID) [PMID 29467282, 35013218]; SEC23B (BioGRID) [PMID 35013218]; SEC24B (BioGRID) [PMID 29467282, 35013218]; SEC24C (BioGRID) [PMID 29467282, 35013218, 36424410]; SEC24D (BioGRID) [PMID 35013218]; SEC31A (BioGRID) [PMID 29467282]; SEC31B (IntAct/BioGRID) [PMID 21150319]; SEC61A1 (IntAct/BioGRID) [PMID 17314511, 36424410]; SEC61B (BIND) [PMID 12808131]; SEC62 (BIND) [PMID 12808131]; SEC63 (BIND/BioGRID) [PMID 15856024, 36424410]; SEH1L (BioGRID) [PMID 29467282, 35013218, 36424410]; SELENOH (BioGRID) [PMID 35013218]; SENP2 (BioGRID) [PMID 25895136]; SENP3 (BioGRID) [PMID 29467282]; SENP3-EIF4A1 (BioGRID) [PMID 36424410]; SENP6 (BioGRID) [PMID 30415952]; SEPTIN7 (BioGRID) [PMID 35013218]; SEPTIN9 (BioGRID) [PMID 29467282]; SERBP1 (BioGRID) [PMID 35013218]; SERP1 (BIND) [PMID 12808131]; SERPINB12 (BioGRID) [PMID 29467282]; SERPINB3 (BioGRID) [PMID 29467282, 36424410]; SERPINB4 (BioGRID) [PMID 29467282].
MYC interacts with SERPINB5 (BIND) [PMID 15856024]; SERPINB6 (BioGRID) [PMID 29467282]; SERPINB8 (BIND) [PMID 15856024]; SERPINE1 (BioGRID) [PMID 35013218]; SERPINH1 (IntAct/BioGRID) [PMID 21150319, 29467282, 35013218, 36424410]; SERTAD1 (BIND) [PMID 12808131]; SET (IntAct) [PMID 20195357]; SETD1A (IntAct/BioGRID) [PMID 29467282, 35140242]; SETD1B (BioGRID) [PMID 29467282]; SETX (IntAct/BioGRID) [PMID 21150319, 29467282]; SF1 (BIND/BioGRID) [PMID 15856024, 35013218, 36424410]; SF3A1 (BioGRID) [PMID 35013218, 36424410]; SF3A2 (BioGRID) [PMID 35013218, 36424410]; SF3A3 (BioGRID) [PMID 29467282, 35013218, 36424410]; SF3B1 (IntAct/BioGRID) [PMID 20936779, 29467282, 35013218, 36424410]; SF3B2 (BioGRID) [PMID 29467282, 30415952, 35013218, 36424410]; SF3B3 (DIP/BioGRID) [PMID 12660246, 29467282, 36424410]; SF3B4 (BioGRID) [PMID 35013218]; SF3B5 (BioGRID) [PMID 35013218]; SF3B6 (BioGRID) [PMID 29467282, 35013218, 36424410]; SFN (BioGRID) [PMID 36424410]; SFPQ (BioGRID) [PMID 29467282, 35013218, 36424410]; SFRP1 (BioGRID) [PMID 35013218]; SFSWAP (BIND/BioGRID) [PMID 12808131, 35013218, 36424410]; SFXN1 (BioGRID) [PMID 29467282, 36424410].
MYC interacts with SFXN3 (BioGRID) [PMID 29467282]; SGCD (BioGRID) [PMID 36424410]; SGF29 (IntAct/BioGRID) [PMID 30415952, 35140242]; SGK1 (BIND) [PMID 15856024]; SGO2 (IntAct) [PMID 21150319]; SGPL1 (BIND/BioGRID) [PMID 12808131, 29467282]; SH2D3C (BIND) [PMID 12808131]; SH3BGRL2 (BioGRID) [PMID 35013218]; SH3BP4 (IntAct/BioGRID) [PMID 21150319]; SH3GL1 (BioGRID) [PMID 36424410]; SH3GLB1 (IntAct) [PMID 32814053]; SH3RF1 (IntAct) [PMID 21150319]; SHANK2 (IntAct) [PMID 21150319]; SHCBP1 (BioGRID) [PMID 29467282]; SHE (IntAct) [PMID 21150319]; SHFL (BioGRID) [PMID 35013218]; SHMT2 (BioGRID) [PMID 29467282, 36424410]; SHOC2 (IntAct/BioGRID) [PMID 17314511]; SHPK (BIND) [PMID 12808131]; SHQ1 (BioGRID) [PMID 35013218]; SHROOM3 (BioGRID) [PMID 35013218]; SIGMAR1 (BIND) [PMID 12808131]; SIN3A (BioGRID) [PMID 30415952, 36424410]; SIN3B (IntAct/BioGRID) [PMID 24951594, 30415952]; SINHCAF (BioGRID) [PMID 36424410].
MYC interacts with SIPA1L3 (IntAct) [PMID 21150319]; SIRT1 (IntAct/BioGRID) [PMID 21807113, 22190494]; SIRT2 (IntAct) [PMID 23217706]; SIRT5 (IntAct) [PMID 23217706]; SIRT6 (IntAct) [PMID 23217706]; SKIC2 (IntAct) [PMID 17353931]; SKP1 (IntAct/BioGRID) [PMID 12963825, 17314511, 21988832, 29467282, 30415952, 35013218]; SKP2 (IntAct/BioGRID/HPRD) [PMID 12769844, 12963825, 17157259, 23277542, 24259667, 26038816 and 1 more]; SLBP (BioGRID) [PMID 35013218]; SLC12A2 (BIND) [PMID 12808131]; SLC16A1 (BioGRID) [PMID 29467282, 36424410]; SLC1A2 (BIND) [PMID 15856024]; SLC1A4 (BIND) [PMID 12808131]; SLC1A5 (BioGRID) [PMID 29467282, 36424410]; SLC22A3 (BIND) [PMID 12808131]; SLC22A4 (BIND) [PMID 12808131, 15944709]; SLC22A5 (BIND) [PMID 15944709]; SLC22A8 (BioGRID) [PMID 35013218]; SLC25A1 (IntAct/BioGRID) [PMID 17314511, 29467282, 35013218]; SLC25A10 (IntAct/BioGRID) [PMID 21150319, 36708875]; SLC25A11 (BIND/IntAct/BioGRID) [PMID 12808131, 17314511, 29467282]; SLC25A12 (IntAct/BioGRID) [PMID 17314511, 29467282, 36708875]; SLC25A13 (IntAct/BioGRID) [PMID 17314511, 29467282, 36424410]; SLC25A22 (BioGRID) [PMID 29467282]; SLC25A3 (BioGRID) [PMID 20848231, 29467282, 35013218, 36424410].
MYC interacts with SLC25A40 (BIND) [PMID 12808131]; SLC25A5 (BioGRID) [PMID 29467282, 35013218, 36424410]; SLC25A6 (BioGRID) [PMID 35013218, 36424410]; SLC26A4 (BIND) [PMID 12808131]; SLC27A4 (BioGRID) [PMID 29467282, 36424410]; SLC2A1 (BIND/BioGRID) [PMID 12808131, 29467282]; SLC2A4 (BIND) [PMID 12808131]; SLC30A4 (BIND) [PMID 12808131]; SLC31A1 (BIND) [PMID 12808131]; SLC35E3 (BIND) [PMID 12808131]; SLC35F6 (BIND/BioGRID) [PMID 15780936, 36424410]; SLC39A10 (IntAct/BioGRID) [PMID 26496610, 36424410]; SLC39A6 (BIND) [PMID 12808131]; SLC39A7 (BIND) [PMID 12808131]; SLC39A8 (BIND) [PMID 12808131]; SLC3A2 (BIND/BioGRID) [PMID 15856024, 29467282, 36424410]; SLC43A1 (BIND) [PMID 12808131]; SLC4A1AP (BioGRID) [PMID 36424410]; SLC5A6 (BIND) [PMID 12808131]; SLC6A2 (BIND) [PMID 12808131]; SLC6A5 (BIND) [PMID 15856024]; SLC7A1 (BIND) [PMID 12808131]; SLIRP (BioGRID) [PMID 35013218]; SLIT2 (IntAct/BioGRID) [PMID 17314511]; SLTM (BioGRID) [PMID 29467282, 35013218, 36424410].
MYC interacts with SLU7 (BioGRID) [PMID 29467282, 30415952]; SLX9 (BioGRID) [PMID 29467282, 30415952, 35013218]; SMAD2 (BioGRID/HPRD) [PMID 11804592, 28205554]; SMAD3 (BIND/BioGRID/HPRD) [PMID 11804592, 12808131, 16785237]; SMAD7 (BioGRID) [PMID 24259667]; SMAD9 (BioGRID) [PMID 36424410]; SMARCA1 (BioGRID) [PMID 29467282]; SMARCA2 (IntAct/BioGRID) [PMID 14559996, 29467282, 35013218, 35140242]; SMARCA4 (BIND/IntAct/BioGRID) [PMID 11839798, 14559996, 15035981, 17353931, 28205554, 29467282 and 3 more]; SMARCA5 (IntAct/BioGRID) [PMID 17314511, 21150319, 29467282, 35013218, 36424410]; SMARCAD1 (IntAct/BioGRID) [PMID 17353931, 29467282]; SMARCB1 (BioGRID/HPRD) [PMID 10319872, 14559996, 35013218]; SMARCC1 (IntAct/BioGRID) [PMID 14559996, 17314511, 17353931, 29467282, 35013218, 36424410]; SMARCC2 (BIND/IntAct/BioGRID) [PMID 15035981, 17353931, 29467282, 35013218, 36424410]; SMARCD1 (BioGRID) [PMID 30415952, 35013218]; SMARCD2 (BioGRID) [PMID 30415952, 35013218]; SMARCD3 (BioGRID) [PMID 35013218]; SMARCE1 (BioGRID) [PMID 30415952, 35013218]; SMC1A (BIND/IntAct/BioGRID) [PMID 12808131, 17353931, 29467282, 35013218, 36424410]; SMC2 (IntAct/BioGRID) [PMID 17314511, 17353931, 29467282, 36708875]; SMC3 (IntAct/BioGRID) [PMID 17353931, 29467282, 36424410]; SMC4 (IntAct/BioGRID) [PMID 17314511, 17353931, 21150319, 29467282]; SMC6 (IntAct) [PMID 21150319]; SMCHD1 (BioGRID) [PMID 29467282, 35013218, 36424410]; SMG8 (BioGRID) [PMID 29467282].
MYC interacts with SMNDC1 (BioGRID) [PMID 35013218, 36424410]; SMO (BIND) [PMID 12808131]; SMTN (IntAct/BioGRID) [PMID 21150319, 29467282, 35013218]; SMU1 (BioGRID) [PMID 29467282, 35013218]; SMYD4 (IntAct) [PMID 21150319]; SNAP23 (BioGRID) [PMID 35013218]; SNAPC1 (BIND) [PMID 12808131]; SNAPC3 (BIND) [PMID 12808131]; SND1 (BioGRID) [PMID 29467282, 36424410]; SNIP1 (IntAct/BioGRID/HPRD) [PMID 17157259, 35013218]; SNRNP200 (IntAct/BioGRID) [PMID 17314511, 17353931, 29467282, 30415952, 35013218, 36424410]; SNRNP27 (BioGRID) [PMID 29467282, 35013218]; SNRNP40 (BIND/BioGRID) [PMID 12808131, 29467282, 35013218]; SNRNP70 (IntAct/BioGRID) [PMID 20195357, 35013218, 36424410]; SNRPA (BIND/BioGRID) [PMID 12808131, 29467282, 35013218]; SNRPA1 (BioGRID) [PMID 29467282, 35013218, 36424410]; SNRPB (BioGRID) [PMID 35013218]; SNRPB2 (BioGRID) [PMID 35013218]; SNRPC (BioGRID) [PMID 21150319, 35013218]; SNRPD1 (BioGRID) [PMID 29467282, 35013218]; SNRPD2 (IntAct/BioGRID) [PMID 21150319, 29467282, 35013218, 36424410]; SNRPD3 (BIND/BioGRID) [PMID 12808131, 29467282, 35013218, 36424410]; SNRPE (BioGRID) [PMID 29467282, 35013218, 36424410]; SNRPF (BIND/IntAct/BioGRID) [PMID 12857727, 21150319, 35013218, 36424410]; SNRPG (BioGRID) [PMID 35013218].
MYC interacts with SNRPN (BioGRID) [PMID 36424410]; SNTB2 (BioGRID) [PMID 32140074]; SNU13 (BioGRID) [PMID 35013218, 36424410]; SNW1 (BioGRID) [PMID 19818711, 29467282, 30415952, 35013218, 36424410]; SNX17 (BioGRID) [PMID 29467282, 30415952]; SNX19 (IntAct) [PMID 21150319]; SNX27 (BioGRID) [PMID 29467282]; SNX3 (BIND) [PMID 12808131, 15856024]; SNX33 (BioGRID) [PMID 29467282]; SNX5 (BIND) [PMID 12808131]; SOAT1 (BioGRID) [PMID 36424410]; SOAT2 (BIND) [PMID 12857727]; SOD1 (BIND) [PMID 12808131]; SON (BioGRID) [PMID 29467282, 35013218, 36424410]; SORBS1 (IntAct) [PMID 20195357]; SORD (BioGRID) [PMID 29467282]; SOX12 (BIND) [PMID 12808131]; SOX2 (DIP) [PMID 24048479]; SOX21 (BIND) [PMID 12808131]; SOX3 (BioGRID) [PMID 28205554]; SOX4 (BioGRID) [PMID 28205554]; SP1 (BIND/IntAct/BioGRID/HPRD) [PMID 11274368, 12857727, 15674334, 15780936, 17418410, 18003922 and 1 more]; SP110 (BIND) [PMID 15780936]; SP4 (BIND) [PMID 12808131]; SP7 (BioGRID) [PMID 35013218].
MYC interacts with SPAG5 (BIND) [PMID 12808131]; SPAG6 (BIND) [PMID 12808131]; SPAG9 (BioGRID) [PMID 35013218]; SPARC (BioGRID) [PMID 35013218]; SPATA13 (BIND) [PMID 15944709]; SPATA31E1 (IntAct) [PMID 21150319]; SPATA31H1 (IntAct) [PMID 21150319]; SPATS2 (BioGRID) [PMID 35013218]; SPATS2L (BioGRID) [PMID 35013218, 36424410]; SPCS3 (BioGRID) [PMID 36424410]; SPDL1 (BioGRID) [PMID 30415952]; SPECC1 (BioGRID) [PMID 35013218]; SPECC1L (BioGRID) [PMID 35013218]; SPEG (BIND/IntAct/BioGRID) [PMID 15780936, 21150319]; SPEN (BioGRID) [PMID 30415952]; SPG11 (BioGRID) [PMID 35013218]; SPI1 (BIND) [PMID 15856024]; SPIB (BIND) [PMID 12808131]; SPOP (BioGRID) [PMID 28414305, 30002443]; SPOUT1 (BioGRID) [PMID 29467282, 36424410]; SPR (BioGRID) [PMID 29467282]; SPRTN (IntAct) [PMID 35044719]; SPTAN1 (BioGRID) [PMID 29467282, 35013218]; SPTBN1 (BioGRID) [PMID 29467282, 35013218]; SPTBN5 (BioGRID) [PMID 35013218].
MYC interacts with SPTLC1 (IntAct/BioGRID) [PMID 17314511]; SPTLC2 (BIND/BioGRID) [PMID 12808131, 29467282]; SPTY2D1 (BioGRID) [PMID 35013218, 36424410]; SQLE (BioGRID) [PMID 36424410]; SQOR (IntAct/BioGRID) [PMID 17314511, 21150319]; SQSTM1 (BIND/IntAct/BioGRID) [PMID 12808131, 17314511, 29467282, 35013218, 36424410, 37219487]; SRBD1 (BioGRID) [PMID 29467282, 36424410]; SRCAP (IntAct/BioGRID) [PMID 29467282, 35140242]; SRD5A1 (BIND) [PMID 12808131]; SREBF2 (BIND) [PMID 12808131]; SREK1 (BioGRID) [PMID 36424410]; SREK1IP1 (BioGRID) [PMID 35013218]; SRFBP1 (BioGRID) [PMID 35013218, 36424410]; SRI (BIND/BioGRID) [PMID 12808131, 35013218]; SRM (BioGRID) [PMID 29467282]; SRP14 (IntAct/BioGRID) [PMID 17353931, 29467282, 30415952, 35013218, 36424410]; SRP54 (BIND/BioGRID) [PMID 12808131, 29467282]; SRP68 (BIND/BioGRID) [PMID 12808131, 29467282]; SRP72 (BioGRID) [PMID 35013218]; SRP9 (IntAct/BioGRID) [PMID 21150319, 35013218, 36424410]; SRPK1 (BioGRID) [PMID 29467282, 35013218]; SRPRA (BIND/BioGRID) [PMID 12808131, 36424410]; SRPRB (BioGRID) [PMID 29467282]; SRR (BIND) [PMID 12808131]; SRRM1 (BioGRID) [PMID 35013218].
MYC interacts with SRRM2 (BIND/BioGRID) [PMID 12808131, 29467282, 35013218, 36424410]; SRRT (BioGRID) [PMID 29467282, 35013218, 36424410]; SRSF1 (BioGRID) [PMID 29467282, 35013218, 36424410]; SRSF10 (BioGRID) [PMID 29467282, 35013218, 36424410]; SRSF11 (BIND/BioGRID) [PMID 12808131, 35013218, 36424410]; SRSF2 (BIND/BioGRID) [PMID 12808131, 35013218, 36424410]; SRSF3 (BioGRID) [PMID 29467282, 35013218, 36424410]; SRSF5 (BIND/BioGRID) [PMID 12808131, 35013218]; SRSF6 (BioGRID) [PMID 29467282, 35013218, 36424410]; SRSF7 (BIND/BioGRID) [PMID 12808131, 35013218, 36424410]; SRSF9 (BioGRID) [PMID 29467282, 35013218, 36424410]; SS18 (BioGRID) [PMID 35013218]; SS18L1 (BioGRID) [PMID 35013218]; SSB (BIND/BioGRID) [PMID 12808131, 30415952, 35013218]; SSBP1 (IntAct/BioGRID) [PMID 21150319, 29467282, 35013218]; SSR1 (IntAct/BioGRID) [PMID 21150319, 35013218]; SSR4 (IntAct/BioGRID) [PMID 17314511, 29467282]; SSRP1 (BioGRID) [PMID 29467282, 30415952, 35013218, 36424410]; SSX2 (BioGRID) [PMID 35013218]; SSX2B (BioGRID) [PMID 35013218]; SSX2IP (BIND) [PMID 12808131]; ST14 (BIND) [PMID 12808131]; ST6GALNAC4 (BIND) [PMID 12808131]; ST6GALNAC6 (IntAct) [PMID 21150319]; STAG2 (IntAct) [PMID 17353931].